Gene list: Noonan syndrome MAP2K1
Species: Homo sapiens
Database: Enrichr library Rare Diseases GeneRIF ARCHS4 Predictions
Set type: genes associated with a disease
Resource: https://www.ncbi.nlm.nih.gov/gene/about-generif

Genes (200):
ACIN1, ACTR2, ADAR, ADIPOR2, AFF4, AHCTF1, AKT1, ANKRD52, AP2B1, APH1A, APP, ARCN1, ARF3, ARFGEF2, ARHGAP35, ARPP19, ATP11B, ATXN1L, ATXN2L, ATXN7L3, BAG6, BLTP2, BPNT2, BTBD1, CANX,
CAPRIN1, CARM1, CCAR2, CDC42BPB, CDC50A, CHD3, CHD4, CKAP5, CLTC, CMTR1, CNOT1, CPSF7, CSDE1, DDB1, DDX17, DDX42, DHX38, DIAPH1, DLST, DYNC1H1, DYNLL2, EEF2, EIF3A, EIF3B, EIF4B,
EIF4G1, EIF4H, ESYT2, ETF1, FAM120A, FAM168B, FBXL19, FUBP3, G3BP2, GANAB, GATAD2A, GCN1, GLYR1, GNB1, GPR107, GSK3B, GTF2I, GTF3C1, HDGF, HDLBP, HIRA, HK1, HNRNPA3, HNRNPL, HNRNPU,
HNRNPUL1, HNRNPUL2, HTT, HUWE1, IGF2R, ILRUN, INCENP, IPO7, ISY1-RAB43, JOSD1, KDM3B, KDM5C, KHSRP, KIF5B, KPNB1, LARP1, LMNB1, LMNB2, LRPPRC, LRRC59, LSM14B, MAPK1, MAPKAP1, MAPKAPK2, MCM3AP,
MED13, MED13L, MFN2, MLEC, MPRIP, MTPN, MYH9, NAA50, NACC1, NFE2L1, NOP9, NSD1, NUFIP2, NUP153, NUP205, OSBP, OXSR1, PABPC1, PABPC4, PANK3, PBX2, PICALM, PIP5K1A, PKM, POLR2A,
PPP1R9B, PPP3R1, PPP4R3A, PPTC7, PRKDC, PRPF19, PRPF8, PRRC2A, PRRC2B, PTPN11, PURB, RAB35, RAD23B, RALGAPB, RBM12, RCOR1, RNF169, SBF1, SEC16A, SEC61A1, SENP3, SERBP1, SF1, SFPQ, SLC7A1,
SMARCD1, SMG5, SNRNP200, SP1, SREBF2, SSRP1, STRN, STRN4, SUPT6H, SZRD1, TAF15, TAOK2, TASOR2, TATDN2, TCF20, TLN1, TM9SF3, TNPO1, TOMM20, TOPBP1, TRAPPC10, TRIP12, TRRAP, U2AF2, UBE2E1,
UBE3C, UBP1, UBQLN1, UBR4, UBTF, UGGT1, UHMK1, UPF1, USP19, USP24, USP32, WDR26, WDR82, WNK1, XPO1, XPO7, XPOT, YBX1, YWHAG, ZDHHC20, ZDHHC5, ZDHHC7, ZFP91, ZNF592, ZNF664
